microRNA set: CGGGGAU
Species: Homo sapiens
Database: miEAA, miRBase Seed family mature

microRNAs (1):
hsa-miR-542-5p
